Kinase: EIF2AK1 (eukaryotic translation initiation factor 2 alpha kinase 1)
Species: Homo sapiens
Database: PTMsigDB
Category: kinase substrate sites from in vitro kinase-to-phosphosite screens

Substrates and sites (54):
- ALPI (alkaline phosphatase, intestinal): S111
- ALPP (alkaline phosphatase, placental): S114
- BTF3 (basic transcription factor 3): S201
- CALU (calumenin): S69
- CDV3 (CDV3 homolog): S8
- CTNNA1 (catenin alpha 1): S641; T634
- DNMT1 (DNA methyltransferase 1): S378
- DUS3L (dihydrouridine synthase 3 like): S272
- EAPP (E2F associated phosphoprotein): S109; S111
- EIF2AK1 (eukaryotic translation initiation factor 2 alpha kinase 1): S253; S258
- EIF5B (eukaryotic translation initiation factor 5B): S190; S222
- GPS1 (G protein pathway suppressor 1): S464
- H1-4 (H1.4 linker histone, cluster member): S55
- HDAC2 (histone deacetylase 2): S392
- HERC2 (HECT and RLD domain containing E3 ubiquitin protein ligase 2): S2928; S1942; T1944
- HMGB1 (high mobility group box 1): S35
- INF2 (inverted formin 2): S1194
- LARP1 (La ribonucleoprotein 1, translational regulator): S550; S554
- LDHB (lactate dehydrogenase B): S320
- MACF1 (microtubule actin crosslinking factor 1): S2956
- MAP4 (microtubule associated protein 4): T521
- MIOS (meiosis regulator for oocyte development): S766
- MYH9 (myosin heavy chain 9): S1713; T1151; T1155
- MYPN (myopalladin): S928
- NPM1 (nucleophosmin 1): S70
- NUDC (nuclear distribution C, dynein complex regulator): T145
- OSBP (oxysterol binding protein): S193
- PGM2L1 (phosphoglucomutase 2 like 1): S175
- PGM3 (phosphoglucomutase 3): T62
- PGRMC1 (progesterone receptor membrane component 1): S57
- PKN2 (protein kinase N2): T910
- PLCL2 (phospholipase C like 2): T458
- PTGES3 (prostaglandin E synthase 3): S113
- PYM1 (PYM1 exon junction complex associated factor): T121
- QSER1 (glutamine and serine rich 1): T1102
- RCN1 (reticulocalbin 1): S80
- RIC8A (RIC8 guanine nucleotide exchange factor A): T440
- RPL26 (ribosomal protein L26): S12
- RPS27 (ribosomal protein S27): S11
- RPS27A (ribosomal protein S27a): S57
- RPS28 (ribosomal protein S28): S4; T38
- SF1 (splicing factor 1): S80
- SGPP1 (sphingosine-1-phosphate phosphatase 1): T114
- SRPK1 (SRSF protein kinase 1): S35
- SRSF2 (serine and arginine rich splicing factor 2): S26
- STMN1 (stathmin 1): S38
- STRIP1 (striatin interacting protein 1): S335
- THOC5 (THO complex subunit 5): S314
- TPI1 (triosephosphate isomerase 1): T214
- TPM4 (tropomyosin 4): T241
- TUBB (tubulin beta class I): T55
- TUBB4B (tubulin beta 4B class IVb): T55
- U2SURP (U2 snRNP associated SURP domain containing): S484
- YAP1 (Yes1 associated transcriptional regulator): S109
